G1 to G0 transition (GO:0070314)
Homo sapiens, miEAA, GO Annotations indirect mature

microRNAs (98):
- hsa-let-7a-5p
- hsa-miR-107
- hsa-miR-1178-5p
- hsa-miR-1228-3p
- hsa-miR-124-3p
- hsa-miR-1285-3p
- hsa-miR-1292-5p
- hsa-miR-130b-3p
- hsa-miR-149-3p
- hsa-miR-150-5p
- hsa-miR-16-5p
- hsa-miR-17-5p
- hsa-miR-1827
- hsa-miR-183-5p
- hsa-miR-18a-3p
- hsa-miR-197-3p
- hsa-miR-199a-3p
- hsa-miR-222-3p
- hsa-miR-25-3p
- hsa-miR-2682-5p
- hsa-miR-26b-5p
- hsa-miR-31-5p
- hsa-miR-3141
- hsa-miR-3187-5p
- hsa-miR-32-5p
- hsa-miR-3200-3p
- hsa-miR-335-5p
- hsa-miR-34b-5p
- hsa-miR-363-3p
- hsa-miR-367-3p
- hsa-miR-3934-5p
- hsa-miR-3943
- hsa-miR-425-5p
- hsa-miR-4290
- hsa-miR-4311
- hsa-miR-4325
- hsa-miR-4446-3p
- hsa-miR-4471
- hsa-miR-449c-5p
- hsa-miR-4530
- hsa-miR-4660
- hsa-miR-4715-3p
- hsa-miR-4721
- hsa-miR-4722-3p
- hsa-miR-4723-5p
- hsa-miR-4728-5p
- hsa-miR-4767
- hsa-miR-500b-3p
- hsa-miR-503-5p
- hsa-miR-508-5p
- hsa-miR-5189-5p
- hsa-miR-544a
- hsa-miR-548au-3p
- hsa-miR-552-3p
- hsa-miR-5681a
- hsa-miR-5698
- hsa-miR-604
- hsa-miR-612
- hsa-miR-615-3p
- hsa-miR-646
- hsa-miR-6504-3p
- hsa-miR-6512-3p
- hsa-miR-661
- hsa-miR-6720-5p
- hsa-miR-6727-3p
- hsa-miR-6736-3p
- hsa-miR-6752-3p
- hsa-miR-6758-5p
- hsa-miR-6785-5p
- hsa-miR-6795-5p
- hsa-miR-6801-3p
- hsa-miR-6807-5p
- hsa-miR-6810-3p
- hsa-miR-6825-5p
- hsa-miR-6829-5p
- hsa-miR-6849-3p
- hsa-miR-6856-3p
- hsa-miR-6856-5p
- hsa-miR-6860
- hsa-miR-6870-5p
- hsa-miR-6872-3p
- hsa-miR-6882-3p
- hsa-miR-6883-5p
- hsa-miR-6887-5p
- hsa-miR-6890-3p
- hsa-miR-6894-3p
- hsa-miR-7-5p
- hsa-miR-7111-5p
- hsa-miR-7151-3p
- hsa-miR-760
- hsa-miR-766-3p
- hsa-miR-7703
- hsa-miR-8059
- hsa-miR-873-5p
- hsa-miR-92a-3p
- hsa-miR-92b-3p
- hsa-miR-93-5p
- hsa-miR-939-3p
